Organism: Homo sapiens
Source: Gene Ontology annotations
Aspect: molecular function
Evidence codes: IBA biological aspect of ancestor; IEA electronic annotation; IPI physical interaction

Genes annotated directly (4):
- TNNT1: enables, IBA; IEA
- TNNI2: enables, IPI with TNNT3 PMID:17194691
- TNNI3: enables, IPI with TNNT2 PMID:15542288
- TNNC1: enables, IPI with TNNT2 PMID:15542288; IPI with TNNT2 PMID:8205619

GO term: troponin T binding
Binding to troponin T, the tropomyosin-binding subunit of the troponin complex.
Identifier: GO:0031014
Parent terms: is a cytoskeletal protein binding
